# telomere organization

Organism: Rattus norvegicus
Source: Gene Ontology annotations
Aspect: biological process
Evidence codes: ISO sequence orthology

A process that is carried out at the cellular level which results in the assembly, arrangement of constituent parts, or disassembly of telomeres, terminal regions of a linear chromosome that include the telomeric DNA repeats and associated proteins.

Genes annotated directly (2):
- Zfp524 (zinc finger protein 524): involved in, ISO
- Rad51 (RAD51 recombinase): acts upstream of or within, ISO

Further genes annotated to more specific terms (95):
Acd Actl6a Actr5 Actr8 Apex1 Atr Blm Brca2 Ccne1 Ccne2 Cdk2 Ctc1 Dclre1b Dclre1c Dkc1 Dna2 Dsp Eme2 Ercc1 Ercc4 Fbxo4 Gar1 Hmbox1 Hnrnpa2b1 Hsp90aa1
Hsp90ab1 Hspa1a Hspa1b Hus1 Ino80 Ino80b Ino80c Ino80d Lrrc34 Lto1 Mcrs1 Mre11 Mus81 Nbn Nfrkb Nhej1 Nhp2 Nop10 Nsmce2 Parp1 Parp3 Pcna Pif1 Pinx1 Pot1
Pot1b Pou5f1 Ppp1ca Prkdc Ptges3 Rad50 Rad51c Rad51d Rad52 Recql4 Rif1 Rpa1 Rpa2 Rtel1 Ruvbl1 Ruvbl2 Slc25a16 Slx1b Slx4 Smc5 Smc6 Sp100 Spdya Stn1 Tep1
Terc Terf1 Terf2 Terf2ip Tert Tfpt Tinf2 Uchl5 Upf1 Wrap53 Wrn Xrcc1 Xrcc3 Xrcc4 Xrcc5 Xrcc6 Yy1 Zbtb48 Zfp365 Zfp827

Identifier: GO:0032200
Synonyms: chromosome organization, telomeric; organization of chromosome, telomeric region; telomere organisation
Parent terms: is a chromosome organization
Child terms with annotated genes: telomere maintenance (96); telomere assembly (4); telomere-telomerase complex assembly (1)
